multivesicular body
Danio rerio, Gene Ontology annotations

A type of endosome in which regions of the limiting endosomal membrane invaginate to form internal vesicles; membrane proteins that enter the internal vesicles are sequestered from the cytoplasm.

Identifier: GO:0005771
Synonyms: multivesicular endosome; MVB; MVE
Parent terms: is a late endosome
Child terms with annotated genes: multivesicular body membrane (4)
Aspect: cellular component
Evidence codes: IBA biological aspect of ancestor; IEA electronic annotation

Genes annotated directly (1):
- nedd4l (NEDD4 like E3 ubiquitin protein ligase): located in, IEA

Genes annotated directly: is active in, IBA (13):
- chmp1a (charged multivesicular body protein 1A)
- chmp1b (charged multivesicular body protein 1B)
- chmp2a (charged multivesicular body protein 2A)
- chmp2ba (charged multivesicular body protein 2Ba)
- chmp2bb (charged multivesicular body protein 2Bb)
- chmp3 (charged multivesicular body protein 3)
- chmp4ba (charged multivesicular body protein 4Ba)
- chmp4bb (charged multivesicular body protein 4Bb)
- chmp5b (charged multivesicular body protein 5b)
- chmp6b (charged multivesicular body protein 6b)
- chmp7 (charged multivesicular body protein 7)
- hbl2 (hexose-binding lectin 2)
- vta1 (vesicle (multivesicular body) trafficking 1)

Further genes annotated to more specific terms (4):
- abcb6a (ATP binding cassette subfamily B member 6 (LAN blood group) a)
- abcb6b (ATP binding cassette subfamily B member 6 (LAN blood group) b)
- hgs (hepatocyte growth factor-regulated tyrosine kinase substrate)
- sorl1 (sortilin-related receptor, L(DLR class) A repeats containing)
